GO term: neuromedin U receptor binding
Species: Canis lupus familiaris
Database: Gene Ontology annotations
Description: Binding to one or more specific sites on a neuromedin U receptor.
Identifier: GO:0042922
Parent terms: is a neuropeptide receptor binding
Aspect: molecular function
Evidence codes: IBA biological aspect of ancestor; IEA electronic annotation

Genes annotated directly (1):
- NMU (neuromedin U): enables, IEA; IBA
